# GO0005938 cell cortex

Organism: Mus musculus
Source: miEAA, miRWalk GO mature

microRNAs (33):
mmu-let-7b-5p mmu-miR-103-3p mmu-miR-107-3p mmu-miR-122-5p mmu-miR-124-3p mmu-mir-132 mmu-miR-132-3p mmu-miR-133a-3p mmu-miR-133a-5p mmu-miR-136-5p mmu-miR-149-5p mmu-miR-155-5p mmu-miR-15a-5p mmu-miR-17-5p mmu-miR-181a-5p mmu-miR-19b-3p mmu-miR-200a-3p mmu-miR-212-3p mmu-miR-223-3p mmu-miR-24-3p mmu-miR-26a-5p mmu-miR-297a-5p mmu-miR-301b-3p mmu-miR-30e-5p mmu-miR-324-3p
mmu-miR-340-5p mmu-miR-34b-5p mmu-miR-362-5p mmu-miR-425-5p mmu-miR-541-5p mmu-miR-758-3p mmu-miR-7b-5p mmu-miR-9-5p
